# microtubule severing

Organism: Caenorhabditis elegans
Source: Gene Ontology annotations
Aspect: biological process
Evidence codes: IBA biological aspect of ancestor; IDA direct assay; IEA electronic annotation; IMP mutant phenotype

The process in which a microtubule is broken down into smaller segments. Severing enzymes remove dimers from the middle of the filament to create new ends, unlike depolymerizing kinesins that use ATP to uncap microtubules at their ends.

Genes annotated directly (3):
- figl-1 (AAA domain-containing protein;Fidgetin-like protein 1;Spastin/Vps4 C-terminal domain-containing protein): involved in, IBA
- mei-1 (Meiotic spindle formation protein mei-1): involved in, IMP PMID:28783150; IEA; IBA
- spas-1 (Spastin homolog): involved in, IDA PMID:18202664; IDA PMID:19619244; IBA; IEA

Identifier: GO:0051013
Parent terms: is a microtubule cytoskeleton organization
